Organism: Dictyostelium discoideum
Source: Gene Ontology annotations
Aspect: molecular function
Evidence codes: IBA biological aspect of ancestor; IEA electronic annotation; ISS sequence or structural similarity

Genes annotated directly (4):
- mppA (mitochondrial processing peptidase alpha subunit): enables, ISS
- mppB (mitochondrial processing peptidase beta subunit): enables, IEA; ISS; IBA; ISS PMID:18603769
- pitrm1 (peptidase M16 family protein): enables, ISS; IBA
- zmpste24 (CAAX prenyl protease): enables, IEA; ISS; IBA

Genes annotated directly: enables, IEA (14):
- DDB_G0267492 (hypothetical protein)
- DDB_G0268270 (hypothetical protein)
- DDB_G0270738 (hypothetical protein)
- DDB_G0280125 (hypothetical protein)
- DDB_G0282305 (hypothetical protein)
- DDB_G0286533 (hypothetical protein)
- DDB_G0288219 (hypothetical protein)
- DDB_G0292570 (hypothetical protein)
- DDB_G0292822 (hypothetical protein)
- DDB_G0292824 (hypothetical protein)
- DDB_G0292826 (hypothetical protein)
- DDB_G0292828 (hypothetical protein)
- DDB_G0293388 (ATP-dependent metalloprotease)
- sigB (peptidase M8, leishmanolysin family protein)

Genes annotated directly: enables, IEA; IBA (9):
- DDB_G0270268 (hypothetical protein)
- DDB_G0284249 (peptidase M41, FtsH domain-containing protein)
- DDB_G0286165 (hypothetical protein)
- DDB_G0287851 (hypothetical protein)
- DDB_G0289335 (hypothetical protein)
- DDB_G0292362 (peptidase M3A and M3B domain-containing protein)
- DDB_G0295743 (peptidase M3A and M3B domain-containing protein)
- mbtps2 (membrane-bound transcription factor peptidase, site 2)
- rcaA (peptidase M41, FtsH domain-containing protein)

GO term: metalloendopeptidase activity
Catalysis of the hydrolysis of internal, alpha-peptide bonds in a polypeptide chain by a mechanism in which water acts as a nucleophile, one or two metal ions hold the water molecule in place, and charged amino acid side chains are ligands for the metal ions.
Identifier: GO:0004222
Parent terms: is a endopeptidase activity; is a metallopeptidase activity
